Organism: Drosophila melanogaster
Source: FlyBase phenotype annotations (phenotypic class, or the anatomical structure affected)

Genes whose perturbation gives this phenotype (1):
- scb (scab): scb<Vol-3> PMID:17034783

Phenotype: cell leading edge
